# P05730 Endogenous cannabinoid signaling

Organism: Mus musculus
Source: miEAA, miRWalk Pathways mature

microRNAs (16):
mmu-miR-324-3p mmu-miR-301b-3p mmu-miR-425-5p mmu-let-7b-5p mmu-miR-181a-5p mmu-miR-26a-5p mmu-miR-30e-5p mmu-miR-758-3p mmu-miR-7b-5p mmu-miR-149-5p mmu-miR-134-5p mmu-miR-19b-3p mmu-miR-541-5p mmu-miR-451a mmu-miR-9-5p mmu-miR-17-5p
